# E2F1 (E2F transcription factor 1) (part 7 of 8)

Organism: Homo sapiens
Source: UniBind robust binding sites
Method: ChIP-seq peaks with a well-placed motif match, within 1000 bases of a transcription start site; from most of the collection's experiments

Genes with a site, most supported first, continued:
DHRS7B, UNC119, ADAP2, AC079336.1, AC079336.4, ENSG00000279781, CCT6B, ZNF830, LOC101927369, ENSG00000275613, IGFBP4, IFI35, EFTUD2, DNAAF19, ENSG00000264070, AC002401.4, AC005920.4, BCAS3, CACNG4, ENSG00000289877, MAP2K6, SSTR2, ENSG00000264860, SMIM5, MIR636,
SNHG20, SCARNA16, MIR6516, LINC01987, TIMP2, ENSG00000289182, CLUL1, AP005262.2, ANKRD62, LOC100533852, TUBB6, ENSG00000265015, DSC3, SYT4, PSTPIP2, MAPK4, ZNF532, CCBE1, AC010776.2, SERPINB5, NETO1, SHC2, ADAMTSL5, BTBD2, ENSG00000275468,
ENSG00000268614, CERS4, AC022146.2, ICAM4-AS1, ICAM5, DOCK6, LOC100289333, STX10, GMIP, ZNF714, ZNF431, LOC124904701, FXYD5, ZNF461, ZNF573, ENSG00000267422, CAPN12, ZFP36, MIR4530, ZNF780B, PCAT19, ERCC2, MIR330, EML2-AS1, BBC3,
AC010519.1, CA11, MIR935, NDUFA3, OSCAR, AC010327.7, COX6B2, SHISA7, AC006116.9, ZNF542P, ENSG00000290112, KCNF1, GAREM2, KCNK3, SULT6B1, CEBPZOS, DYNC2LI1, STON1-GTF2A1L, STON1, CCDC85A, LOXL3, LOC102724497, ANKRD36C, SLC67A2, TMEM182,
SH3RF3, ZNG1B, LYPD1, NMI, MIR4785, B3GALT1, AC073050.1, PDE11A, ZNF804A, LOC105373780, SLC40A1, MIR3131, RETREG2, RNF228, NMUR1, RASSF2, DUX4L37, MMP24, AAR2, CDH22, ATP9A, ENSG00000287886, ABCC13, MIR99AHG, ENSG00000227702,
ENSG00000182912, ENSG00000273796, IGLV1-47, ZNRF3-AS1, LOC105372988, INPP5J, SLC5A1, LGALS1, ENSG00000278948, MIR1281, A4GALT, SCUBE1, KIAA0930, ENSG00000231711, AL121672.3, ENSG00000235159, CERK, ADM2, LINC01266, TRANK1, CTDSPL, ITGA9-AS1, ENSG00000290076, MST1R, AC105935.1,
ZNF717, ADPRH, ENSG00000272967, GSK3B, RAB43, RPL32P3, ACP3, MRPS22, NMNAT3, PLSCR4, WWTR1, WWTR1-AS1, ENSG00000244265, SOX2, CLCN2, EHHADH, MIR5588, BCL6, ENSG00000289331, PIGZ, BDH1, DOK7, ENSG00000245468, GPR78, CC2D2A,
PROM1, ENSG00000288940, UCHL1, UCHL1-DT, IGFBP7, IGFBP7-AS1, AC111197.1, RASSF6, FAM13A, CXXC4-AS1, NEUROG2, NEUROG2-AS1, ENSG00000250357, TLR2, PDGFC, GASK1B-AS1, LINC02268, AC108169.1, ENSG00000177822, AC108142.1, HELT, ENSG00000248949, ENSG00000248118, CDH18, ITGA2-AS1,
LINC01339, ENSG00000287180, AC008840.1, ENSG00000289260, LMNB1, LMNB1-DT, SLC27A6, PSD2, PCDHB5, PCDHB11, AC005618.1, PCDHGB1, AC005618.3, FCHSD1, PRELID2, MIR378A, ZNF300P1, LOC105377727, FAM50B, H2AC4, H2BC5, ENSG00000289117, H4C6, H2BC9, ENSG00000290009,
SCAND3, ENSG00000287279, ENSG00000176998, HLA-V, HLA-E, ATF6B, KIF6, ELOVL4, LOC124901351, ME1, CYB5R4, NT5E, ENSG00000287683, ENSG00000289081, RSPH4A, UST, PLEKHG1, AKAP12, LOC115308161, AL109933.5, ENSG00000289838, AC093627.7, PDGFA-DT, CCZ1B, HOXA4,
ENSG00000234336, ENSG00000227014, DPY19L2P1, ENSG00000188185, LINC01446, ENSG00000227910, ENSG00000287588, ENSG00000277072, ENSG00000289346, ENSG00000290833, ZP3, TFPI2, ENSG00000234695, ZSCAN25, ACTL6B, ENSG00000288635, AASS, ENSG00000234418, PLXNA4, BPGM, ZNF212, AC019257.9, LINC02950, NEIL2, GFRA2,
ENSG00000248235, EGR3, LOC254896, ENSG00000284956, AC107373.2, CLU, SNTG1, RGS20, CLVS1, EYA1, AC012533.1, CPNE3, C8orf88, BAALC, ENSG00000236939, CASC11, AC105219.2, DOCK8, RLN1, PLIN2, LINGO2, ENSG00000227383, CNTFR, BX255923.1, FAM88B,
LERFS, CEMIP2, TRPM6, GAS1, LINC02872, ANP32B, ALDOB, ENSG00000270982, NIPSNAP3B, SUSD1, RC3H2, SH2D3C, LOC128092248, CFAP77, REXO4, BX255925.1, BX255925.4, ENSG00000288856, LOC791091, IQSEC2, HSD17B10, MAGEH1, MIR4536-2, MIR4536-1, SPIN3,
ZXDB, CHIC1, MAP2K4P1, FTX, ENSG00000277922, PABPC5, PABPC5-AS1, XKRX, TCEAL4, ZCCHC18, SAGE1, CT45A10, FHL1, GABRQ, SPRY3, UTY, TTTY14, FBXO2, FBXO44, DRAXIN, NPPB, AL137802.2, FAM43B, EPHB2, IFNLR1,
ENSG00000232298, SYF2, AL031432.4, TMEM200B, EVA1B, DNALI1, ENSG00000237749, COL9A2, EDN2, HYI, HYI-AS1, HPDL, FOXE3, TTC39A-AS1, JUN, ENSG00000238139, GNG12-AS1, PTGER3, ADGRL2, LPAR3, F3, ENSG00000288736, CSF1, DENND2D, SYCP1,
ENSG00000274468, NBPF26, NOTCH2NLR, EMBP1, AL592494.2, ENSG00000290735, RNVU1-21, MIR5087, ENSG00000274020, ENSG00000280649, ENSG00000285062, H3C13, C1orf56, VPS72, S100A10, MIR4258, SYT11, LRRC71, KIRREL1, SNHG28, LOC124904434, NECTIN4, LINC01686, COLGALT2, SOX13,
BLACAT1, CDK18, ESRRG, TGFB2, ENSG00000232480, ENSG00000275406, AKR1E2, ENSG00000289920, ST8SIA6-AS1, MIR1915HG, C10orf67, C10orf67-AS1, LINC00839, ZNF485, CAP1P2, DEPP1, ENSG00000226964, WASHC2A, WASHC2EP, AC022387.2, LRRTM3, ENSG00000289325, ADAMTS14, NUTM2B-AS1, NUTM2E,
LOC642361, ENSG00000271880, ENSG00000272734, AL136982.7, LOC112268065, KAZALD1, FGF8, CALHM2, ENSG00000234699, ENSG00000233547, LOC107984273, PLPP4, AL162274.1, AL161645.1, PNPLA2, IGF2, SBF2-AS1, MPPED2, ACCS, SYT13, SLC43A3, RTN4RL2, ENSG00000288788, VPS51, TBX10,
INPPL1, P2RY2, LOC124902709, WNT11, FAM181B, FXYD6, FXYD6-FXYD2, TMPRSS13, MIR4492, LOC124900305, ESAM, SLC37A2, FLI1, NINJ2-AS1, NINJ2, THCAT155, ING4, AC125494.1, MIR200CHG, CLSTN3, AC018653.3, GPRC5A, ST8SIA1, NELL2, LOC124902923,
RND1, GALNT6, HOTAIR, SMUG1, RDH5, ARHGAP9, MARCHF9, CPM, ENSG00000258048, LINC00485, AC079174.1, CCDC62, MIR5188, PDX1, N4BP2L1, THSD1, ENSG00000290856, LMO7, LMO7-AS1, ENSG00000280734, FGF14-IT1, FGF14-AS2, AL162497.1, COL4A2, COL4A1,
GRTP1-AS1, ENSG00000259130, PPP1R3E, COCH, RNU6-7, AL161665.2, KLHDC1, PTGER2, ENSG00000289424, LGALS3, GPR135, PPP1R36, PLEK2, ZFYVE26, ENSG00000259033, MED6, PGF, FOS, FLVCR2, ZDHHC22, KCNK13, IFI27L2, MIR345, RN7SKP92, VESTAR,
IGHV3-30, IGHV4-55, AC068446.2, GABRA5, GREM1, GREM1-AS1, GOLGA8A, ENSG00000288808, ENSG00000179362, GLDN, CALML4, INSYN1, RASGRF1, ANKRD34C-AS1, TM6SF1, AC024270.5, LOC105371031, RN7SL346P, MIR1469, HBQ1, PRSS27, PRSS22, AC003965.2, KREMEN2, AC025283.2,
DNASE1, RBFOX1, USP7-AS1, ENSG00000262420, HS3ST2, LINC02175, CLN3, ENSG00000261832, AC009133.2, ENSG00000260249, LINC02168, ENSG00000260851, CES4A, ENSG00000289415, HYDIN, ZNF23, ENSG00000247324, SDR42E1, MIR5093, CYBA, TRPV3, ENSG00000263312, SPNS2, ENSG00000229782, SMTNL2,
YBX2, PIK3R5, PIK3R5-DT, HS3ST3A1, MIR6777, TVP23B, ENSG00000264031, ENSG00000264148, ENSG00000266865, LOC107984974, MIR193A, SLFN13, SLFN12L, CDK12, PLEKHM1, MIR5089, HOXB6, B4GALNT2, DLX4, RPL38, USH1G, OTOP2, CARD14, AP001178.1, EMILIN2,
ENSG00000289061, AP005271.1, ANKRD29, ASXL3, ENSG00000267642, CFAP53, MRO, AC090409.1, DOK6, AC015819.2, AC018445.1, PALM, GRIN3B, ENSG00000267299, CRB3, ENSG00000267986, RPL10P15, ICAM3, ENSG00000214189, ENSG00000290812, MIR1470, IFI30, TMEM59L, AC123912.1, LINC01535,
FBXO17, AC011455.6, CYP2T1P, TGFB1, ZNF234, ENSG00000289428, NKPD1, ZNF541, CACNG7, BRSK1, ZNF135, NBAS, SPDYA, AC097724.1, ENSG00000227799, ANTXR1, EXOC6B, TPRKB, ATOH8, FOXI3, EIF2AK3-DT, ENSG00000291142, PROM2, ENSG00000291176, ACOXL,
CCDC74B, RAB6D, AC073869.5, AC093787.2, GPR39, ENSG00000289974, RPRM, SCN9A, CYBRD1, RAPGEF4, RAPGEF4-AS1, HOXD11, ITGA4, FAM171B, INPP1, UNC80, RESP18, INHA, MRPL44, NGEF, LOC93463, ENSG00000235151, NINL, ENSG00000286311, PXMP4,
GGT7, MIR1289-1, VSTM2L, ENSG00000272259, FNDC11, HELZ2, AP003900.1, TFF1, ZDHHC8, IGLV6-57, MIR6819, TNFRSF13C, MIOX, TYMP, AC090952.2, AC087591.1, AC090945.1, OSBPL10-AS1, STAC, LOC105377035, ZNF619, TMEM158, SEMA3F-AS1, ENSG00000232352, CACNA2D3,
CEP15, PTPRG-AS1, ROBO2, FILIP1L, BBX, AC092468.1, ILDR1, ADCY5, LOC105374088, ENSG00000244300, SHOX2, ENSG00000289435, MAP6D1, AC068295.1, MB21D2, ENSG00000224614, SLC49A3, ENSG00000289983, SH3TC1, SHISA3, BTC, CDKL2, CCNG2, CXXC4, ARSJ,
AC097462.3, INTU, GUSBP5, TRIM2, ENSG00000288637, LRAT, ENSG00000250622, GLRB, GLRA3, ENSG00000271119, ENSG00000291055, ENSG00000289075, LOC100419318, ESM1, AC008937.1, PDE4D-AS1, MCCC2, ST13P12, EFNA5, SRFBP1, ALDH7A1, CCNI2, TRPC7, CTB-1I21.1, PSD2-AS1,
ENSG00000254363, ZMAT2, PCDHA2, SMIM3, IRGM, MFAP3, FAM114A2, FGF18, ENSG00000246596, ENSG00000290968, FLT4, ELOVL2, ELOVL2-AS1, ENSG00000288851, SCGN, ENSG00000290217, H3C3, H2BC6, ENSG00000283064, LOC105374988, H4C9, ENSG00000290032, ZSCAN12, ENSG00000270604, PPP1R18,
PRRT1, ZBTB22, ARMC12, ENSG00000232909, ENSG00000231441, ENSG00000229862, CD109, CD109-AS1, TPBG, CNR1, RPL35P3, HS3ST5, CALHM6, SLC35F1, HYMAI, ENSG00000213089, TBXT, LNCDAT, AL135910.1, LOC102724511, LOC105378153, CRPPA, HOXA5, PRR15, ENSG00000223813,
BMPER, LINC00957, ENSG00000285596, ENSG00000290758, ENSG00000282381, TYW1B, ENSG00000289760, ENSG00000184414, ENSG00000289886, LHFPL3, NRCAM, CAV2-DT, CAV2, ENSG00000292309, MEST, AKR1B1, AC005486.1, VIPR2, DLGAP2, AF067845.5, XKR6, RHOBTB2-AS1, LOXL2, SCARA5, ALKAL1,
OPRK1, CA8, AC068389.1, TRPA1, ENSG00000253477, RIMS2, HAS2-AS1, ZNF572, ENSG00000231909, MIR31HG, AQP3, ANKRD18B, TRBV29OR9-2, AL133410.2, GNA14, ENSG00000289123, AL161729.1, ENSG00000225513, SLC46A2, ATP6V1G1, LINC02907, LHX3, GRIN1, RNF224, AL672277.1,
ANOS1, MID1, ENSG00000289570, FUNDC1, ENSG00000288759, CCDC120, ZXDA, NHSL2, RPS6KA6, TMSB15B, ENSG00000231728, SLC25A53, PLS3, TENM1, ENSG00000232599, SMARCA1, RTL8B, RTL8C, MAP7D3, GABRE, GAB3, MPP1, ENSG00000114374, ENSG00000241859, ENSG00000290854,
SMIM1, HES2, ENSG00000288927, FHAD1, AGMAT, ENSG00000235084, ENSG00000237301, ENSG00000285853, HTR1D, TCEA3, C1orf232, SYNC, CSMD2, GRIK3, CDCA8, OOSP1P1, CRYZ, TYW3, ENSG00000233008, AC104453.1, S1PR1, ELAPOR1, WDR77, ATP5PB, SPAG17,
LOC105378930, ENSG00000223495, KMT2CP3, RNVU1-23, POLR3GL, ANKRD34A, GPHRB, ENSG00000286185, NOTCH2NLC, H2AC20, H2AC21, AL450992.1, IGSF8, SLAMF6, AL359962.3, Z99943.1, ENSG00000250762, CRYZL2P, IGFN1, PKP1, AL691482.3, SYT2, LINC01353, ATP2B4, ENSG00000226330,
CD34, ENSG00000227925, RNA5SP18, LNCATV, EDARADD, ENSG00000289994, CELF2, ENSG00000289395, KIAA1217, PHYHIPL, NEUROG3, LOC101929021, NUDT13, ENSG00000226659, ADIRF, NUTM2A-AS1, LINC00863, RNLS, ENSG00000289952, PPP1R3C, CRTAC1, ENSG00000288844, KCNIP2, ELOVL3, PITX3,
ENSG00000279315, AL451069.2, ENSG00000289568, ANO9, AC131934.1, ART5, CYB5R2, SCUBE2, LINC02709, ENSG00000255427, MDK, VEGFB, AP001453.1, RIN1, GSTP1, ACY3, SERPINH1, PIWIL4-AS1, PGR, ENSG00000282728, ABCG4, LINC02730, WNT5B, ENSG00000246627, P3H3,
MIR141, MIR200C, LOC100419928, AC006581.2, RNU7-60P, SOX5, SSPN, ENSG00000202187, LRRK2, LINC01779, TMT1A, ENSG00000289695, ENSG00000251151, NFE2, LOC124902947, MARS1, TPH2, GALNT4, ENSG00000270344, ANO4, ASCL1, AC126177.3, ENSG00000286220, ENSG00000290863, RASAL1,
ENSG00000279001, MIR7107, AC145423.3, GJA3, ENSG00000273167, FLT1, ENSG00000279393, MTUS2, STARD13, FREM2, EPSTI1, TSC22D1, PHF11, ARL11, DACH1, ENSG00000236053, LOC100422528, SSBP3P5, TEP1, TMEM253, MDGA2, ENSG00000214900, ATG14, SIX6, CDC50B,
LINC02290, EXD2, ADAM21, SYNJ2BP, SYNJ2BP-COX16, SIPA1L1-AS1, ACOT4, ENSG00000288797, ACOT6, IFT43, ESRRB, AC007375.3, TSHR, AL135818.3, SLC24A4, ENSG00000259059, MIR1247, ENSG00000254279, IGHV3-72, ANKRD63, KNSTRN, NDUFAF1, ENSG00000262560, AC051619.7, AC020891.1,
ENSG00000277782, NMB, AC133637.2, AC015712.1, GCAWKR, BICDL2, ENSG00000260338, XYLT1, GSG1L, ENSG00000291188, PRRT2, ENSG00000238045, PYCARD, PYCARD-AS1, COX6A2, AC026471.5, ENSG00000260782, NOD2, B3GNT9, SLC9A5, CDH3, CDH3-AS1, RNA5SP429, AC099508.1, LINC02139,
ZNF469, ENSG00000256982, RNU6-430P, RNF222, AC015908.2, HS3ST3B1, TRIM16L, ENSG00000265185, SLC47A1, CCDC144CP, AC002094.4, AC003101.2, RHBDL3, RNA5SP440, RNA5SP442, COASY, VPS25, BECN1, MIR6781, ENSG00000267750, ADAM11, SKAP1, PRAC1, PHOSPHO1, FLJ40194,
AC006487.2, AC009720.1, SAMD14, ABCC3, ENSG00000285930, MRC2, LOC107985020, TCAM1P, ENSG00000279361, ENSG00000290024, MAFG-AS1, ENSG00000177337, L3MBTL4, AP005432.2, AC090206.1, NOL4, AC104985.1, CCDC68, ENSG00000267396, HMSD, ZNF516-DT, ELANE, PLIN5, SEMA6B, ENSG00000266950,
OLFM2, ZNF20, RTBDN, MIR5695, ENSG00000267147, NWD1, TMEM221, CRLF1, LINC00664, AC005597.1, AC016590.1, AC016590.4, KCNK6, FBXO27, ACP7, CYP2S1, AXL, ZNF221, NECTIN2, AC026803.2, AC011450.1, KLK2, RPL28, ZNF586, AC098828.2,
AGBL5-AS1, ABHD1, CYP1B1, EFEMP1, LINC02579, MXD1, LINC01816, ENSG00000289615, RFX8, ENSG00000234177, ACOXL-AS1, TMEM37, AC023347.1, ENSG00000290113, AC097532.2, AC097532.3, ENSG00000230992, NCKAP5-AS2, QTMAN-AS1, CACNB4, WIPF1, HOXD1, HAGLR, MIR7704, CERKL,
AC005540.1, ENSG00000289026, PSMA2P3, AC079354.2, GBX2-AS1, PDYN-AS1, AL354824.1, LINC00261, UQCC1, TGM2, KCNK15, LINC01260, AL118522.1, SLC12A5, SLC12A5-AS1, SULF2, PREX1, CYP24A1, LINC00659, OGFR-AS1, SOX18, ANKRD20A18P, OLIG1, ENSG00000205622, B3GALT5,
B3GALT5-AS1, ENSG00000289322, AP001046.1, LINC01679, ENSG00000289511, TUBA8, GP1BB, ENSG00000287236, ENSG00000235237, ENSG00000184068, LOC730668, LOC124906209, ENSG00000180385, HRH1, SYN2, LINC00620, RFTN1, ENSG00000265028, ENSG00000272554, FBXL2, LOC124909362, AC006058.3, C3orf18, AC097015.1, AC097358.2,
FSTL1, PARP14, RBP1, AGTR1, PTX3, B3GALNT1, SPTSSB, ACTRT3, AC078802.1, THPO, CHRD, TMEM271, NEUID, SLC26A1, HMX1, FAM86MP, AC105916.1, NSUN7, LNX1-AS2, SDAD1, ANXA3, BMP3, GRID2, UNC5C, ENSG00000271474,
BANK1, BDH2, NPNT, ELOVL6, PITX2, SYNPO2, ENSG00000251526, ENSG00000287292, GPM6A, RNU6-1055P, F11-AS1, LINC01511, UBE2QL1, ANXA2R-AS1, MIR449C, ZSWIM6, SHISAL2B, ENSG00000247993, SLCO4C1, TSLP, AC011416.3, MEGF10, MEGF10-DT, GDF9, UQCRQ,
ENSG00000277524, ENSG00000250692, AC005609.5, PCDHB4, PCDHGC4, STK32A, ENSG00000250343, ZNF300, AC011374.1, CCNJL, ENSG00000251670, MIR4634, AC008443.9, LINC01600, LINC02521, SERPINB1, TUBB2B, PPP1R3G, ENSG00000238221, AL138885.2, AL138885.3, GCNT2, PHACTR1, ENSG00000237786, ID4,
DCDC2, H3C1, H1-2, ENSG00000216331, H3C6, H2AC10P, H2BC10, ENSG00000290789, LOC101928743, POM121L2, ZNF204P, LINC01012, H4C13, HLA-H, ENSG00000230521, HSPA1L, PFDN6, WDR46, CLPSL2, MAPK13, CILK1, SACK1B, COL9A1, CGAS, SNAP91,
TBX18, HTR1E, SRSF12, FUT9, FUT9-DT, PDSS2, ENSG00000286691, NHSL1, ENSG00000236822, ENSG00000229017, CCDC170, AL590867.1, TIAM2, AL354892.2, LOC107986760, LOC107986768, ITGB8-AS1, IGF2BP3, SNX10-AS1, HOXA7, HOXA10, JAZF1, AC006960.3, IGFBP1, ENSG00000226767,
AC211433.2, CALCR, SGCE, POLR2J2, POLR2J2-UPK3BL1, CDHR3, LAMB1, ENSG00000273596, CPED1, LRRC4, PTN, DGKI, ENSG00000289438, CLEC2L, LOC154761, RNY1, GHET1, GBX1, FABP5P3, AC099552.5, LOC401442, C8orf58, AC105046.2, ENSG00000247134, ENSG00000289853,
AC104051.1, FAM110B, BHLHE22, KCNB2, CRISPLD1, RPS5P5, NECAB1, MATN2, ENSG00000285982, CCN3, TAF2, AP005717.2, HAS2, KCNQ3, CATSPERQ, ENSG00000271698, LRRC24, DOCK8-AS1, AL354707.1, ENSG00000291185, SPMIP6, ENSG00000288583, CNTNAP3C, FBP1, HEMGN,
FKTN, FKTN-AS1, C9orf152, LPAR1, RABGAP1, ENSG00000286718, AL161731.1, AL162586.2, ENDOG, C9orf50, AL445645.1, ENSG00000279935, TOR4A, RNU6-800P, XK, CHST7, ZNF630, AC244636.3, MSN, PCDH19, LL0XNC01-250H12.3, NCBP2L, DANT2, SLC25A43, LOC105373334,
MAGEA10, ENSG00000231937, LOC100533997, MTCO3P12, MTATP8P1, MTATP6P1, AL645608.1, SCNN1D, PRDM16-DT, SLC45A1, C1orf167, ARHGEF19, ENSG00000268869, LOC107985101, LOC105376805, KIF17, RUNX3, CNKSR1, NR0B2, CHMP1AP1, FNDC5, ENSG00000279179, GJB3, RSPO1, HEYL,
LINC02811, TRIT1, RNF220, LURAP1, AGBL4-AS1, SYPL2, AL158847.1, KCNA3, RNVU1-4, LINC01145, ENSG00000230832, FMO5, MTMR11, ECM1, PGLYRP4, S100A9, SCAMP3, CRABP2, AIM2, KCNJ10, ATF6, ATF6-DT, RGS4, BRINP2, TDRD5,
KIAA1614, AL078645.1, LOC105371689, ETNK2, IRF6, ENSG00000289700, SNX25P1, PROX1, PROX1-AS1, MAP10, ENSG00000289377, FMN2, GREM2, CXCL12, CABCOCO1, ARID5B, AC067751.1, LOC105378353, LINC00857, AL157893.2, ENSG00000235150, ENSG00000234026, CNNM1, POLL, DPCD,
NEURL1, PRLHR, HMX2, AL589787.2, SYT8, AC091564.5, RASSF10, ENSG00000254670, CALCB, OTOG, BDNF, CD44, CD44-DT, AP002893.1, LOC100422398, MS4A15, TTC9C, ENSG00000278050, MASCRNA, TALAM1, ENSG00000289339, EHBP1L1, OVOL1-AS1, CARNS1, MYO7A,
TRPC6, KIAA1191P2, WTAPP1, PDGFD, POU2AF1, ARCN1, GRAMD1B, SCN3B, FYRD1, ROBO3, ENSG00000254481, IFFO1, LINC01252, PLBD1, PLBD1-AS1, SYT10, DBX2, ENSG00000257319, DGKA, ATP5F1B, AGAP2, TSPAN31, GIHCG, PPM1H, ENSG00000256678,
ENSG00000289595, TSPAN8, KCNC2, AC124784.1, ENSG00000257191, LIN7A, SLC6A15, AC009522.1, ENSG00000258290, USP44, SLC5A8, TRPV4, MIR4497, MIR4472-2, ENSG00000256044, ENSG00000279087, LINC00939, LINC02826, GJB6, ENSG00000279135, LOC124903134, AL391560.2, ATP8A2, GPR12, LINC00426,
ENSG00000237637, TSC22D1-AS1, MLNR, AL158195.1, DOCK9, AL137139.2, ZIC5, TTC5, AL356019.1, FITM1, ENSG00000289111, LINC00648, DNAAF2, ENSG00000259155, RN7SL3, MNAT1, PRKCH-AS1, MIR4708, RGS6, ENSG00000289918, GPATCH2L, AC016526.4, LINC02289, LINC01550, ENSG00000259023,
TMEM121, IGHVIII-26-1, AC090983.1, MIR211, ENSG00000278621, ENSG00000230183, ANXA2, AC007950.2, SPESP1, SPESP1-NOX5, HCN4, CYP1A1, ADAMTS7, HAPLN3, ZNF710-AS1, U7, ENSG00000258741, NR2F2-AS1, FAM169BP, ENSG00000259424, LRRK1, WASIR2, ENSG00000279441, GNG13, ENSG00000259910,
AC005606.1, ZNF205, ATF7IP2, LINC02130, NOMO3, ITPRIPL2, ENSG00000261427, TMC5, AC130456.4, NUPR1, SULT1A1, ENSG00000281348, PRSS8, ENSG00000260341, AC018558.2, MMP2, MT1G, AC027682.4, IL34, MLKL, ENSG00000280152, VAT1L, ENSG00000289733, AC092142.2, ENSG00000260410,
MIR6775, AC135782.3, AC144836.1, SMIM48, AC004706.1, MIR4520-1, MIR4520-2, TEKT1, CTC1, GAS7, ENSG00000289964, SHISA6, ALDH3A1, ENSG00000266885, PYY2, ENSG00000279532, AC010761.5, ANKRD13B, SLC6A4, SLFN11, MMP28, MLLT6, AC006449.2, FBXO47, TNS4,
KRT19, FKBP10, ATP6V0A1, AC100793.2, LOC124904140, LINC00910, ENSG00000288909, RUNDC3A, FZD2, MEIOC, ENSG00000267446, LINC02210, LINC02210-CRHR1, OSBPL7, COPZ2, MIR152, GDPD1, ENSG00000274378, MARCHF10, MARCHF10-DT, ICAM2, LINC01482, SDK2, KIF19, PRCD,
AC068594.1, RBFOX3, AC100791.2, ADGRA3P1, AC027449.1, CABYR, CDH2, AC018529.1, MISP, RNU6-993P, TINCR, NRTN, ENSG00000267952, ANGPTL4, ADAMTS10, ICAM1, S1PR5, ELAVL3, ZNF763, LYL1, EEF1DP1, ADGRE5, CYP4F22, ZNF486, ZNF826P,
ZNF493, TSHZ3, ENSG00000267662, DMKN, ENSG00000267786, MAP4K1-AS1, AC011455.1, POU2F2, ENSG00000254887, MIR4323, LYPD3, ZNF235, CEACAM16-AS1, DMPK, PNMA8C, EHD2, PLA2G4C-AS1, EMP3, MAMSTR, TEAD2, LOC105372435, ZNF473CR, ZNF473-AS1, AC008655.2, FPR1,
ENSG00000238150, PRKCG, ENSG00000279063, PEG3, KIDINS220, ENSG00000242136, AC099344.2, AC012456.2, DRC1, QPCT, ENSG00000285925, ARHGEF33, LOC375196, AC093833.1, AC009236.2, ENSG00000228481, ENSG00000234690, KCNK12, ENSG00000233723, RN7SL211P, LINC01143, DYSF, DUSP11, DGUOK-AS1, AC073263.1,
LINC01964, RETSAT, ELMOD3, ENSG00000213355, ENSG00000270252, ENSG00000270699, POU3F3, AC018730.1, AC012442.1, ENSG00000225398, RNU6-744P, GYPC, AC012508.1, AC012508.2, LOC105373604, MIR4783, NOC2LP1, SMIM39, ENSG00000214077, KCNJ3, AC061961.1, AC013731.1, PKP4-AS1, ENSG00000237298, ENSG00000234595,
ZSWIM2, STAT4, PPIAP68, ACADL, ERBB4, PTPRN, SPEG, AC124862.1, SLC52A3, LINC01730, ENSG00000273998, PCSK2, AL359511.3, AL160411.1, ENSG00000289431, LINC01726, FOXA2, THBD, SYNDIG1, ENSG00000279322, AL078587.1, AL078587.2, HCK, FER1L4, CCN5,
SLC2A10, AL035106.1, LINC01270, AL109806.2, NTSR1, CHRNA4, MIR647, MIR1914, AJ009632.2, AP001172.2, ADAMTS5, ENSG00000231300, RIPPLY3, AP001628.2, KRTAP12-2, SPATC1L, ENSG00000228404, TMEM191B, ENSG00000227710, AC244250.1, MORC2-AS1, TIMP3, Z82244.1, MB, KCNJ4,
SULT4A1, ARHGAP8, ENSG00000291007, SSUH2, SRGAP3, SRGAP3-AS4, ENSG00000235338, FGD5P1, ENSG00000271943, CCK, ENSG00000236869, AMIGO3, CAMKV, SLC38A3, CADPS, LINC00877, PDZRN3-AS1, ENSG00000285635, TIGIT, GPR156, ENSG00000288769, TMEM108, ENSG00000240006, ENSG00000288585, TM4SF1,
TM4SF1-AS1, IL12A, LRRC34, LRRIQ4, LOC102724479, AC083801.2, KLHL24, FGF12-AS2, LINC00885, ENSG00000289219, NAA50P2, MELTF, AL645924.1, EVC2, ENSG00000286176, ENSG00000287331, ZEB2P1, ENSG00000286046, PCDH7, CWH43, CCDC158, TMEM150C, AC097520.2, ATOH1, AF213884.3,
ARHGEF38, ENSG00000250522, NPY5R, ENSG00000229204, GALNTL6, AC074194.1, AC084871.1, MTNR1A, ENSG00000272297, SEMA5A, SNHG18, ENSG00000250106, ENSG00000250247, PRLR, PLCXD3, AC008875.1, LINC02108, AC093523.1, ENSG00000215006, AC116337.4, TENT2, GPR150, GGCTP1, LOC101930276, TICAM2,
ENSG00000249249, SNCAIP, ENSG00000272139, FBN2, VTRNA2-1, Vault-3, SMIM32, REEP2, ENSG00000249689, VTRNA1-2, PCDHA6, PCDHA8, PCDHB3, PCDHGA7, PCDHGA12, ARAP3, ENSG00000289478, SH3RF2, GRXCR2, PPP2R2B, ARSI, DOCK2, CPEB4, AC113391.1, AACSP1,
ENSG00000230438, ENSG00000229282, EDN1, ENSG00000234261, ENSG00000289863, ENSG00000291336, H1-3, ZSCAN26, ENSG00000276302, SCAND3-AS1, ZNF311, ENSG00000227262, HLA-K, DHX16, IER3, HLA-C, ENSG00000288813, ENSG00000229836, ENSG00000288747, TRERF1, SCIRT, C6orf141, HMGCLL1, ENSG00000276576, ENSG00000290002,
ENSG00000286875, FIG4, AK9, DDO, RFX6, CLVS2, AL591428.1, RNF217-AS1, RSPO3, CCN2, LINC01013, ENSG00000236591, RAET1G, SLC22A3, AL627443.3, SLC29A4, AC092171.4, ENSG00000233108, AC007128.2, DNAH11, AC005013.1, FKBP14, INHBA, IKZF1, VSTM2A,
TUBBP6, MIR3147HG, MIR3147, ENSG00000280225, CASTOR2, DTX2, POMZP3, GRM3, PON3, ENSG00000290101, ZNF655, ENSG00000272647, GJC3, AC004522.3, SLC26A5, EFCAB10, CTB-30L5.1, LINC02577, ENSG00000279086, ANKRD7, RNU7-54P, SVOPL, FAM131B, ENSG00000214106, AC006357.1,
AF233439.2, MTMR7, NAT1, ENSG00000253125, PNMA2, MBOAT4, HTRA4, ENSG00000254348, NREPP2, TOX-DT, TOX, AC022182.1, BHLHE22-AS1, ENSG00000285655, ENSG00000247570, ZFPM2, KCNV1, AC027451.1, MIR1207, AC131568.1, ENSG00000253196, LY6S-AS1, GSDMD, LOC100310756, RN7SL395P,
SPATA6L, FREM1, ENSG00000215237, AL162388.2, PTENP1, PTENP1-AS, TPM2, RNA5SP283, LINC01410, AL512625.3, AL161447.2, LINC01508, FGD3, ENSG00000235494, ENSG00000279609, AL356309.2, PRRX2, LINC01451, CCDC183-AS1, CLIC3, ARSF, RAI2, CFAP47, ENSG00000235510, AL121578.3,
ENSG00000289122, RNU6-722P, ENSG00000286181, ENSG00000290184, GSPT2, SSX7, ENSG00000228354, ENSG00000227486, EDA2R, ENSG00000215105, ENSG00000232332, BRWD3, LOC124905202, TSPAN6, ENSG00000223546, BEX4, BEX2, NRK, ZCCHC12, NKAP, GLUD2, ENSG00000235189, ENSG00000228089, HS6ST2, MOSPD1,
INTS6L, INTS6L-AS1, ZIC3, AFF2, AC002368.1, SLC6A8, L1CAM, CFAP74, AJAP1, CHD5, ESPN, ENSG00000227634, PIK3CD-AS1, PIK3CD-AS2, SLC25A34, ENSG00000237938, BX284668.6, ENSG00000290122, ENSG00000289402, AL445648.1, ENSG00000259984, AL512408.1, SYTL1, CD164L2, OPRD1,
TSSK3, FAM229A, AL139286.2, MIR6732, PPIEL, PTCH2, ENSG00000226499, BEND5, GPX7, TMEM61, LOC105378736, DAB1, C1orf52, RPL21P26, CNN3, GSTM4, REG4, ENSG00000226067, ENSG00000281741, RNVU1-26, ENSG00000281571, ENSG00000223612, GPHRA, NBPF25P, HJV,
BCL9, NOTCH2NLB, LINC00869, AL592424.1, SELENBP1, CELF3, S100A6, IL6R-AS1, ZBTB7B, ENSG00000288835, FMO9P, ANKRD45, ENSG00000285777, ENSG00000273062, LAMC2, NMNAT2, LINC01036, KIF21B, AL358473.1, IKBKE, IL20, CR1L, CD46P1, MIR205HG, AL513314.1,
ENSG00000237193, RGS7, LOC124904601, BECN2, LINC01347, KIF26B, LINC02897, ENSG00000229703, ENSG00000234556, AL139280.2, GATA3-AS1, GATA3, LOC105376429, PRTFDC1, AL512598.1, ENSG00000285859, RNU6-1067P, LOC105376478, ENSG00000289898, ENSG00000259869, WASHC2C, ENSG00000290460, LINC00842, BICC1, FAM13C,
TET1, NPFFR1, UNC5B-AS1, VSIR, PLAU, LRMDA, AC010997.2, ENSG00000233871, GRID1, ENSG00000275693, AL358613.2, RBP4, HIF1AN, SORCS1, SLC18A2, SLC18A2-AS1, AL445237.1, NKX1-2, AL157888.1, UTF1, ADAM8, IGF2-AS, MRGPRG-AS1, OR51A2, OR52N2,
CAVIN3, ADM, ELF5, PRR5L, MIR130AHG, FLRT1, AP000721.2, MRGPRF, LINC02747, P2RY6, ARHGEF17-AS1, DNAJB13, ENSG00000255326, MAP6, LRRC32, AP003119.3, AP003680.1, ME3, RAB38, NAALAD2, CFAP300, CARD18, BTG4, ENSG00000246100, CXCR5,
LOC124900316, ENSG00000289553, ENSG00000271022, KIRREL3, LOC101929538, TMEM45B, GLB1L3, ENSG00000289399, IQSEC3, ENSG00000289980, AC005906.3, ENSG00000269968, ACRBP, PIANP, U47924.1, ENSG00000256904, CD69, CLEC2A, ENSG00000255790, MIR614, BCAT1, ENSG00000255921, ENSG00000276058, DHH-AS1, TFCP2,
AC068987.2, TMDD1, ENSG00000258253, HOXC10, ENSG00000273049, OR10AE3P, ITGA7, SNORD59A, AC026120.3, STAT6, LRP1, AC025165.5, DPY19L2, WIF1, RPSAP52, IRAK3, AC020656.2, BEST3, ACSS3, AC024909.1, ENSG00000257512, MIR5700, EID3, ABTB3, ENSG00000257129,
AC007637.1, CUX2, CABP1-DT, AC069503.1, ENSG00000256151, AC148477.10, ENSG00000280311, ENSG00000279730, ST6GALNAC4P1, ENSG00000289235, ENSG00000289217, LINC00365, CCDC169, CCDC169-SOHLH2, CCNA1, ENSG00000225727, AC000403.1, AL445255.1, DZIP1, OXGR1, FGF14, AL442128.2, ENSG00000225870, TRAV14DV4, ENSG00000287142,
AL121790.2, ENSG00000258592, SNAPC1, SMOC1, ENSG00000258376, FLRT2-AS1, KCNK10, AL162171.1, ENSG00000258446, FBLN5, AL133467.2, MIR4710, IGHEP1, ENSG00000238275, ENSG00000276210, IGHV5-78, MIR5195, MIR4715, NOP10, NUTM1, ACTC1, GJD2-DT, PAK6-AS1, CCDC32, C15orf62,
COXFA4L3, FBN1, FBN1-DT, COPS2, ENSG00000259467, SKOR1, SKOR1-AS1, GRAMD2A, ENSG00000259562, CRABP1, ENSG00000279694, CHRNB4, BNC1, ENSG00000259404, ENSG00000259609, ENSG00000291062, LOC727751, RHCG, KIF7, FES, SV2B, AC127520.1, ENSG00000288991, ENSG00000259275, UBE2Q2P13,
HBM, CACNA1H, PRSS30P, OR1F1, TRIDDENT, MIR365A, NOMO1, NOMO2, RRN3P1, CCNYL7, RNY1P10, PAWRP2, ENSG00000280893, ENSG00000273724, CTF1, TGFB1I1, ENSG00000280132, AC023824.1, LOC112268173, SYNAGE, ENSG00000260057, AC018553.2, AC026461.3, MT1E, ENSG00000259864
